# riboflavin metabolic process

Organism: Danio rerio
Source: Gene Ontology annotations
Aspect: biological process
Evidence codes: IBA biological aspect of ancestor

The chemical reactions and pathways involving riboflavin (vitamin B2), the precursor for the coenzymes flavin mononucleotide (FMN) and flavin adenine dinucleotide (FAD).

Genes annotated directly (1):
- rfk (riboflavin kinase): involved in, IBA

Identifier: GO:0006771
Synonyms: riboflavin metabolism; vitamin B2 metabolic process; vitamin B2 metabolism; vitamin G metabolic process; vitamin G metabolism
Parent terms: is a flavin-containing compound metabolic process
Child terms with annotated genes: riboflavin biosynthetic process (1)
